second spliceosomal transesterification activity
Macaca mulatta, Gene Ontology annotations

Catalysis of the second transesterification reaction of spliceosomal mRNA splicing. Ligation of the two exons occurs via a transesterification reaction where the free 3'-hydroxyl group of the 5' exon is the nucleophile attacking the 3' splice site. Non-expressed sequences are now detached from the exons. In cis splicing, the intron is in a lariat structure.

Identifier: GO:0000386
Parent terms: is a catalytic activity, acting on RNA
Aspect: molecular function
Evidence codes: IEA electronic annotation

Genes annotated directly (1):
- SLU7 (SLU7 homolog, splicing factor): enables, IEA
